Megaduodenum
Homo sapiens, Rat Genome Database disease ontology annotations

Identifier: DOID:9000807
Synonyms: Fetal megacystis; Megacystis
Parent terms: is a Fetal Diseases
Evidence codes: IAGP association of genotype and phenotype

Genes annotated directly (8):
- KIF21A (kinesin family member 21A): IAGP from ClinVar
- MYH11 (myosin heavy chain 11): IAGP from ClinVar PMID:31044419
- NOTCH2 (notch receptor 2): IAGP from ClinVar PMID:21378985
- FOXF1 (forkhead box F1): IAGP from ClinVar PMID:25741868
- ACTA2 (actin alpha 2, smooth muscle): IAGP from ClinVar PMID:15138499
- UNC79 (unc-79 subunit of NALCN channel complex): IAGP from ClinVar
- ACTG2 (actin gamma 2, smooth muscle): IAGP from ClinVar PMID:24337657; IAGP from ClinVar PMID:24676022
- LMOD1 (leiomodin 1): IAGP from ClinVar PMID:28292896
